Organism: Homo sapiens
Source: ChEA3, Enrichr query co-occurrence library
Content: the 300 genes that most often appear with the factor in gene lists submitted for enrichment analysis

Co-occurring genes (296):
DDR2, DLEC1, PXDN, VCAN, COL5A1, COL3A1, COL1A1, FN1, PDGFRA, COL5A2, ADAM12, SULF1, CDH11, FBN1, SLIT2, RBMS3, COL6A3, FLRT2, THBS2, NFIB, DAB2, TNC, COL1A2, DCN, CCN2,
THBS1, COL12A1, DPYSL3, CCDC80, LPAR1, TGFBI, EFEMP1, LOX, PRRX1, PTPRD, CXCL12, NELL2, SLIT1, RUNX1T1, MMP2, CYP1B1, FSTL1, SPARC, LRIG1, EBF1, COLEC12, SERPINB8, NCOA3, LUM, ACTA2,
PALLD, AKAP12, PCDH7, CALD1, SFRP2, POSTN, AURKB, IGFBP5, HMCN1, TRPS1, GLI2, OLFML3, ZEB2, COL6A1, GAS1, GPC6, LAMA4, DCLK1, EGR1, LOXL2, TIMP3, TNS1, SFRP1, MYLK, MRC2,
EDIL3, LTBP1, MEIS2, COL6A2, ANTXR1, NRP1, ZFPM2, FBLN1, PAPPA, COL8A1, TENM4, COL4A2, COL4A1, PCDH18, WNT5A, PCDHB16, KCNMA1, ZFHX4, NFIA, ABCA1, TGFBR3, SEMA3A, COL14A1, TCF7L2, TNS3,
CCN1, MN1, LTBP3, CRISPLD2, KIF26B, GLI3, FAT4, PLPP3, NAV2, TPM1, SVEP1, IGFBP3, EMP1, FST, CDH2, HHAT, PCOLCE, EDNRA, MEIS1, CLMP, TAGLN, NUAK1, ROBO1, GFPT2, IGFBP7,
LPP, PLXDC2, PDGFC, ARHGAP42, HOOK2, CXCL10, MGP, VGLL3, ANGPTL2, BHLHE40, ZFHX3, FGFR1, IGF1, PXMP2, PRICKLE1, GJA1, SULF2, FBN2, BICC1, FRMD6, NID2, HEG1, VIM, TGFB2, HTRA1,
OSER1, RUNX1, ADAMTS1, PDGFRB, CAV1, GAS7, PDZRN3, NCAM1, IGFBP4, DPYSL2, ADAMTS2, FBLN5, SPOCK1, LOXL1, ANXA1, NID1, SERPINE2, GLIS3, ADGRL2, CXXC1, MME, LHFPL6, ETS1, CAVIN1, PBX1,
NEXN, TGFBR2, CD44, ADGRA2, C3, AHNAK, FLNC, THY1, AEBP1, FOXP1, DKK3, MFAP4, MYOF, PRSS23, SERPINF1, SNAI2, GSN, SGCD, SMIM29, TSHZ3, SEMA5A, CPA4, NIBAN1, ANK2, AFF3,
SGK1, ZEB1, INHBA, ETV1, AXL, CADM1, MEF2C, PTP4A3, FBLN2, ARID5B, PDE4D, SVIL, PTGIS, ADAMTSL1, MAF, EFNA5, EPAS1, LAMA2, RAI14, LIFR, EPHA4, CELF2, AUTS2, EGFR, COL16A1,
CCL2, ADAMTS5, RUNX2, MAP1B, HAS2, ZCCHC24, PTN, CCN4, SEMA3C, BGN, GASK1B, ADAM19, CDK6, ENPP2, ACKR3, ITGA11, DACT1, SLC1A3, ZBTB20, NR2F2, CDH13, NEGR1, PIEZO2, PLPPR3, SORCS2,
MITF, BCAT1, NPRL3, TINAGL1, EPHA3, PHLDB2, RORA, CGNL1, ANK3, PRUNE2, SERPINE1, LEF1, NNMT, ANGPT1, CFH, PRKCSH, PRKG1, NTM, TIMP2, SH3PXD2A, NAV3, MMP16, FRAS1, CREB5, SERPING1,
TFPI, COL18A1, CTHRC1, COL15A1, KLF4, SPON1, CDK14, LGALS1, MOXD1, VCAM1, CCND1, TGFB1I1, FERMT2, OLFML2B, OGN, RGL1, ARHGAP24, SOX5, SYNE1, PLAU, RGS2

Transcription factor: BNC2 (basonuclin zinc finger protein 2)
